Organism: Rattus norvegicus
Source: Rat Genome Database disease ontology annotations
Evidence codes: IDA direct assay; IEP expression pattern; ISO sequence orthology

Genes annotated directly (22):
- Ang (angiogenin): ISO from CTD PMID:9464241
- Ass1 (argininosuccinate synthase 1): IEP PMID:15698416
- Cebpa (CCAAT/enhancer binding protein alpha): IEP PMID:16172914
- Ddit3 (DNA-damage inducible transcript 3): IEP PMID:8051100
- Epo (erythropoietin): IEP PMID:19840250
- Hif1a (hypoxia inducible factor 1 subunit alpha): IEP PMID:19840250
- Igfbp3 (insulin-like growth factor binding protein 3): treatment, ISO PMID:10714634
- Il6 (interleukin 6): ISO PMID:7678052
- Il6r (interleukin 6 receptor): IEP PMID:2174054
- Mc1r (melanocortin 1 receptor): IEP PMID:22183812
- Mc2r (melanocortin 2 receptor): IEP PMID:22183812
- Mc3r (melanocortin 3 receptor): IEP PMID:22183812
- Mc4r (melanocortin 4 receptor): IEP PMID:22183812
- Mc5r (melanocortin 5 receptor): IEP PMID:22183812
- Mt1a (metallothionein 1a): IEP PMID:10535526
- Mt2 (metallothionein 2): IEP PMID:10535526
- Ncor1 (nuclear receptor co-repressor 1): IEP PMID:20949361
- Ppard (peroxisome proliferator-activated receptor delta): IDA PMID:17461989
- Stat5a (signal transducer and activator of transcription 5A): IEP PMID:7519723
- Stat5b (signal transducer and activator of transcription 5B): IDA PMID:17565389
- Tf (transferrin): IEP PMID:17417667
- Tfrc (transferrin receptor): IEP PMID:17417667

Disease: Acute-Phase Reaction
An early local inflammatory reaction to insult or injury that consists of fever, an increase in inflammatory humoral factors, and an increased synthesis by hepatocytes of a number of proteins or glycoproteins usually found in the plasma.
Identifier: DOID:9004713
Synonyms: Acute-Phase Response; Acute Phase State
Parent terms: is a Inflammation
